# Outflow tract(OFT) cell, Outflow tract

Organism: Mus musculus
Source: CellMarker 2.0
Tissue: Outflow tract
Condition: normal

Marker genes (1):
- Cripto (cripto, EGF-CFC family member): experiment (PMID 31341279)

Papers: Single-cell analysis of cardiogenesis reveals basis for organ-level developmental defects. Nature 2019 (PMID 31341279)
